# neuron degeneration WBPhenotype:0000179

Organism: Caenorhabditis elegans
Source: WormEnrichr library Phenotypes WormBase 2018
Set type: genes associated with a phenotype

Genes (16):
- asp-3 (Aspartic protease 3)
- asp-4 (Aspartic protease 4)
- bec-1 (Beclin homolog)
- clp-1 (Calpain clp-1)
- coq-1 (All trans-polyprenyl-diphosphate synthase PDSS1)
- cup-5 (Polycystin cation channel PKD1/PKD2 domain-containing protein)
- deg-1 (Degenerin deg-1)
- deg-3 (Acetylcholine receptor subunit alpha-type deg-3)
- egl-45 (Eukaryotic translation initiation factor 3 subunit A)
- hlh-13 (Helix-loop-helix protein 13)
- let-363 (Target of rapamycin homolog)
- let-60 (Ras protein let-60)
- lgg-1 (Protein lgg-1)
- mec-4 (Degenerin mec-4)
- unc-86 (Transcription factor unc-86)
- vha-2 (V-type proton ATPase 16 kDa proteolipid subunit c 3)
